microRNA set: Slc44a2
Species: Mus musculus
Database: miEAA, NPInter mature

microRNAs (2):
mmu-miR-182-5p, mmu-miR-96-5p
